Organism: Mus musculus
Source: MSigDB 2026.2.Mm, GO cellular component

Members (53):
2700062C07Rik, Ago1, Ago2, Ago3, Ago4, Clp1, Dgcr8, Dhx9, Dicer1, Drosha, Elac2, Eme1, Eme2, Hsd17b10, Las1l, Mdn1, Mir27a, Mir28a, Mus81, Nepro, Nol9, Pelp1, Pop1, Pop4, Pop5,
Pop7, Prkra, Prorp, Rad51c, Rag1, Rmrp, Rpp14, Rpp21, Rpp25, Rpp25l, Rpp30, Rpp38, Rpp40, Rpph1, Rprl2, Rprl3, Senp3, Slx4, Tarbp2, Tex10, Trmt10c, Tsen15, Tsen2, Tsen34, Tsen54,
Tsn, Tsnax, Wdr18

Gene set: GOCC_ENDONUCLEASE_COMPLEX
endonuclease complex
Exact source: GO:1905348
